Relations of Homo sapiens RIPPLY3 in curated interaction databases, through Pathway Commons

RIPPLY3 interacts with A2ML1 (BioGRID) [PMID 33961781]; ACADVL (BioGRID) [PMID 33961781]; ACP3 (BioGRID) [PMID 33961781]; ALB (BioGRID) [PMID 33961781]; ALDH1A1 (BioGRID) [PMID 33961781]; ALDH1A3 (BioGRID) [PMID 33961781]; ALOX12B (BioGRID) [PMID 33961781]; ANXA1 (BioGRID) [PMID 33961781]; ANXA8 (BioGRID) [PMID 33961781]; ARG1 (BioGRID) [PMID 33961781]; AZGP1 (BioGRID) [PMID 33961781]; C3 (BioGRID) [PMID 33961781]; CALML3 (BioGRID) [PMID 33961781]; CALML5 (BioGRID) [PMID 33961781]; CASP14 (BioGRID) [PMID 33961781]; CD207 (BioGRID) [PMID 33961781]; CEP76 (IntAct/BioGRID) [PMID 32296183]; COMMD1 (IntAct) [PMID 35914814]; CPA4 (BioGRID) [PMID 33961781]; CRABP2 (BioGRID) [PMID 33961781]; CRTAP (IntAct/BioGRID) [PMID 33961781, 35914814]; CTSH (BioGRID) [PMID 33961781]; CTSV (BioGRID) [PMID 33961781]; DPP7 (BioGRID) [PMID 33961781]; EIF4A1 (IntAct) [PMID 35914814].
RIPPLY3 interacts with EIF4A2 (IntAct) [PMID 35914814]; ENDOU (BioGRID) [PMID 33961781]; EPDR1 (BioGRID) [PMID 33961781]; EVPL (BioGRID) [PMID 33961781]; FAAP100 (BioGRID) [PMID 33961781]; FCGBP (BioGRID) [PMID 33961781]; FGB (BioGRID) [PMID 33961781]; FGG (BioGRID) [PMID 33961781]; FLG (BioGRID) [PMID 33961781]; FOXK1 (BioGRID) [PMID 33961781]; FOXK2 (BioGRID) [PMID 33961781]; GDPD3 (BioGRID) [PMID 33961781]; GM2A (BioGRID) [PMID 33961781]; GSDMA (BioGRID) [PMID 33961781]; HMGCS1 (BioGRID) [PMID 33961781]; HSP90AA1 (IntAct) [PMID 35914814]; IGLL5 (BioGRID) [PMID 33961781]; IL1RN (BioGRID) [PMID 33961781]; IMPA2 (BioGRID) [PMID 33961781]; INCA1 (IntAct/BioGRID) [PMID 32296183]; IVL (BioGRID) [PMID 33961781]; JUP (BioGRID) [PMID 33961781]; KLK10 (BioGRID) [PMID 33961781]; LCN2 (BioGRID) [PMID 33961781]; LGALS7 (BioGRID) [PMID 33961781].
RIPPLY3 interacts with LGALS7B (BioGRID) [PMID 33961781]; MAN2C1 (BioGRID) [PMID 33961781]; MAP4K4 (IntAct) [PMID 35914814]; MAX (BIND) [PMID 12808131]; MCRS1 (IntAct/BioGRID) [PMID 32296183, 35914814]; ME1 (BioGRID) [PMID 33961781]; MGST2 (BioGRID) [PMID 33961781]; MLEC (IntAct) [PMID 35914814]; MYC (BIND) [PMID 12808131]; NDRG2 (BioGRID) [PMID 33961781]; NR3C1 (BioGRID) [PMID 31182584]; ORC2 (IntAct/BioGRID) [PMID 32296183]; ORM1 (BioGRID) [PMID 33961781]; PIP4P2 (IntAct) [PMID 35914814]; PLA2G4E (BioGRID) [PMID 33961781]; PLBD1 (BioGRID) [PMID 33961781]; POF1B (BioGRID) [PMID 33961781]; PPL (BioGRID) [PMID 33961781]; PPP2R5A (BioGRID) [PMID 33961781]; PPP2R5B (BioGRID) [PMID 33961781]; PREP (BioGRID) [PMID 33961781]; PSMB1 (IntAct/BioGRID) [PMID 32296183]; PSMD10 (BioGRID) [PMID 33961781]; RBCK1 (IntAct) [PMID 35914814]; RBP4 (IntAct) [PMID 35914814].
RIPPLY3 interacts with RGPD5 (IntAct) [PMID 35914814]; RGPD6 (IntAct) [PMID 35914814]; RHOBTB3 (IntAct) [PMID 35914814]; RINL (BioGRID) [PMID 33961781]; S100A14 (BioGRID) [PMID 33961781]; S100A16 (BioGRID) [PMID 33961781]; S100A4 (BioGRID) [PMID 33961781]; S100A7 (BioGRID) [PMID 33961781]; S100A7A (BioGRID) [PMID 33961781]; S100A8 (BioGRID) [PMID 33961781]; S100A9 (BioGRID) [PMID 33961781]; S100P (BioGRID) [PMID 33961781]; SDR16C5 (BioGRID) [PMID 33961781]; SDR9C7 (BioGRID) [PMID 33961781]; SERPINA1 (BioGRID) [PMID 33961781]; SERPINB1 (BioGRID) [PMID 33961781]; SERPINB13 (BioGRID) [PMID 33961781]; SERPINB3 (BioGRID) [PMID 33961781]; SERPINB4 (BioGRID) [PMID 33961781]; SERPINB5 (BioGRID) [PMID 33961781]; SERPINB7 (BioGRID) [PMID 33961781]; SERPINB8 (BioGRID) [PMID 33961781]; SMTNL2 (BioGRID) [PMID 33961781]; SNRNP70 (IntAct) [PMID 35914814]; SQOR (BioGRID) [PMID 33961781].
RIPPLY3 interacts with STXBP1 (IntAct) [PMID 35914814]; SULT2B1 (BioGRID) [PMID 33961781]; TBX1 (IntAct/BioGRID) [PMID 30241482, 33961781]; TF (BioGRID) [PMID 33961781]; TGM1 (BioGRID) [PMID 33961781]; TIFA (IntAct/BioGRID) [PMID 32296183, 33961781]; TLE1 (BioGRID) [PMID 33961781]; TLE2 (BioGRID) [PMID 33961781]; TLE3 (BioGRID) [PMID 33961781]; TLE4 (BioGRID) [PMID 33961781]; TLE5 (BioGRID) [PMID 33961781]; TRAF2 (IntAct/BioGRID) [PMID 32296183]; TRIM29 (BioGRID) [PMID 33961781]; TYMP (BioGRID) [PMID 33961781]; WASL (IntAct) [PMID 35914814].